# ZNF662 (zinc finger protein 662)

Organism: Homo sapiens
Source: ChEA3 tissue library, all tissues
Content: genes co-expressed with the factor in samples of this tissue

Co-expressed genes (300):
AC010731.6, SACK1F, ZNF34, NEUROD1, CRYBA2, PRXL2C, MOB1B, TCF23, NAA20, RIN2, EYA3, PDE6B, MTFMT, SLC7A14, TSPYL1, PTEN, TLCD2, F2RL3, CTC-281F24.3, C1orf56, USHBP1, FBXO48, ZNF321P, GCG, RAD52,
TTR, MTND4P30, PAK6, FAAP24, RP11-460G11.2, TMEM236, PDE6A, ZNF568, TSLIG3C, MORN3, RP11-307A17.2, PHKG1, OPRD1, SCG5, GUCY2D, CTD-2521M24.4, RP11-346I3.2, KIR3DX1, OR7D2, RP11-1084J3.3, ZNF385C, TRA2A, RP11-628J14.1, FNIP1, GSTO2,
MKRN2OS, AC005176.2, C2orf68, MARCKSL1P2, ZNF182, TMED4, LRRC74B, RP11-241F15.3, C1orf167, NPFFR1, RPL5P30, PCDHGA8, STPG1, HCG4B, FAM76A, ARSG, ZNF793, PKD1L2, C2orf92, SAMD5, TM4SF4, ZNF99, AC244489.1, RP11-15G8.1, RP4-635E18.9,
CATSPERB, SLC29A4, SPRYD4, PDZD7, FAM110B, DDX50P1, MRLN, DCAKD, NKIRAS1, CCDC38, THAP5, HCAR1, POGLUT1, XKR5, NR3C2, AP4S1, NCMAP, ZNF563, OTUD6A, LIPT1, RP11-142L4.2, SLC30A2, ZNF483, RP5-1000K24.2, R3HDM2,
KB-1980E6.2, TRIM59, KCNV1, RP11-384B12.2, GIPR, CLRN1, ZBTB8B, GAS2, ABCA5, CMB9-22P13.1, LYRM4, N4BP2L2, MPV17L, ICA1L, SYT14, MCF2L2, CRPPA, NUDT3, TMEM266, RP11-77H9.1, ZNF585A, AMD1P4, ZNF665, ZNF674, RGPD5,
AP006285.1, AP006285.2, AC156455.2, SEC22B, RAB22A, TRIM73, CRX, CRLF3, RP11-586D19.1, TOR1AIP2, EFCAB6, CFAP92, DNAJC24, PLA2G4C, HINFP, AC016712.1, CACNB2, CABP4, SLC36A2, LRRC36, CA5A, MARVELD2, NOS1, WASHC2EP, SHE,
HMGCLL1, MOGAT3, RP11-617J18.1, RP11-713H12.2, CTD-2547L16.3, FFAR4, RP11-362F19.2, HYKK, PCDHB1, CNR2, ZNF835, ZNF347, GUSBP3, SLC4A5, DNAJC28, ZBTB25, TMEM105, RP11-266L9.1, RP11-169L17.3, PEMT, SUZ12P1, ANKRD10, CTC-543D15.1, IARS2P1, OLA1P3,
CATIP, RP11-74M13.4, ASPA, ATG10, SPATA6L, YWHAQP5, MDM4, GANC, RP11-229P13.2, CFL1P1, IZUMO2, UCN3, ALG14, NUGGC, ATP1A4, ZNF713, LCLAT1, RASGEF1B, GTF2IP7, RP11-386I23.1, GSDMA, SFXN2, TMEM213, FBXW7, RBBP5,
SGK3, CYP3A43, MAGI2, SAG, STOML1, ABC7-42404400C24.1, LYPD5, ZBTB8A, ZNF726, RP11-177B4.1, TRMT10B, MAP3K15, CPE, CFAP74, ZNF891, MANSC4, INPP5B, SLC38A4, SYNE4, GCNT4, BCL10, CEP126, TMEM33, EYS, TSPAN31,
HTN1, CIBAR1P2, CYB5R5, KCNG4, SRSF6, MYCT1, MYO15A, SDCCAG8, IAH1, FAM221A, RBM48, RP11-2I17.1, XPNPEP3, PTGR2, FAM74A4, MIER1, SNRPEP3, MYCBPAP, TPD52, TIAL1, CTD-2568A17.1, RP11-154D6.2, CNOT9, ARHGAP1, RP11-358L22.2,
KCNMB1, WTAP, FAM227A, DAPK2, TBC1D24, ANKRD36B, ACKR2, KIAA0319, SLC48A1, AC000367.1, C2orf81, RP11-33B1.1, ZNF716, RHD, ZNF66, CFAP97D1, FOXL2NB, FAP, CARMIL1, SLC30A8, AC025335.1, AGO3, TLK1, FGF14, ARPIN,
MANSC1, RPL23AP58, CATSPER2, SIGLEC15, SCLY, FBXO27, ARL17B, RAB33B, ZNF556, RP11-455G16.1, CACUL1, LHFPL5, ABCA9, KLHL3, C1D, DNAJC16, PCSK2, ANKS4B, RNF125, RP11-687F6.4, CEP43, ZNF382, SHISAL2A, XRRA1, PSPN
